Organism: Bos taurus
Source: Gene Ontology annotations
Aspect: biological process
Evidence codes: IEA electronic annotation; ISS sequence or structural similarity

Genes annotated directly (5):
- DAXX (death domain associated protein): involved in, IEA
- HNRNPA1 (heterogeneous nuclear ribonucleoprotein A1): involved in, IEA; ISS
- HSF1 (heat shock transcription factor 1): involved in, ISS
- MAPK13 (mitogen-activated protein kinase 13): involved in, IEA
- ZC3H12A (zinc finger CCCH-type containing 12A): involved in, IEA

GO term: cellular response to sodium arsenite
Any process that results in a change in state or activity of a cell (in terms of movement, secretion, enzyme production, gene expression, etc.) as a result of a sodium arsenite stimulus.
Identifier: GO:1903936
Parent terms: is a cellular response to arsenic-containing substance; is a cellular response to salt; is a response to sodium arsenite
